# TG(14:1(9Z)/22:4(7Z,10Z,13Z,16Z)/22:5(4Z,7Z,10Z,13Z,16Z))

Organism: Homo sapiens
Source: Harmonizome dataset HMDB Metabolites of Enzymes
Set type: metabolite
Association: protein-metabolite associations by manual literature curation
Measurement: association by literature curation

Genes (34):
- APOA1 (apolipoprotein A1)
- APOA4 (apolipoprotein A4)
- APOA5 (apolipoprotein A5)
- APOB (apolipoprotein B)
- APOC3 (apolipoprotein C3)
- APOE (apolipoprotein E)
- CD36 (CD36 molecule (CD36 blood group))
- CEL (carboxyl ester lipase)
- CES1 (carboxylesterase 1)
- CETP (cholesteryl ester transfer protein)
- CPT1A (carnitine palmitoyltransferase 1A)
- CPT1B (carnitine palmitoyltransferase 1B)
- CPT2 (carnitine palmitoyltransferase 2)
- DGAT1 (diacylglycerol O-acyltransferase 1)
- DGAT2 (diacylglycerol O-acyltransferase 2)
- LIPA (lipase A, lysosomal acid type)
- LIPC (lipase C, hepatic type)
- LIPE (lipase E, hormone sensitive type)
- LIPF (lipase F, gastric type)
- LIPG (lipase G, endothelial type)
- LPL (lipoprotein lipase)
- MGLL (monoglyceride lipase)
- MOGAT1 (monoacylglycerol O-acyltransferase 1)
- MOGAT2 (monoacylglycerol O-acyltransferase 2)
- MOGAT3 (monoacylglycerol O-acyltransferase 3)
- MTTP (microsomal triglyceride transfer protein)
- P4HB (prolyl 4-hydroxylase subunit beta)
- PLB1 (phospholipase B1)
- PNLIP (pancreatic lipase)
- PNLIPRP1 (pancreatic lipase related protein 1)
- PNLIPRP2 (pancreatic lipase related protein 2 (gene/pseudogene))
- PNPLA3 (patatin like domain 3, 1-acylglycerol-3-phosphate O-acyltransferase)
- PNPLA4 (patatin like domain 4, phospholipase and triacylglycerol lipase)
- SLC27A1 (solute carrier family 27 member 1)

Link: http://www.hmdb.ca/metabolites/HMDB48222
